# decreased RNA level during meiotic cell cycle

Organism: Schizosaccharomyces pombe
Source: PomBase single-locus phenotype annotations

A cell phenotype in which the amount of RNA measured in a cell is lower than normal during the meiotic cell cycle. Total RNA or a specific RNA may be affected.

Genes whose perturbation gives this phenotype (6):
- cdc10 (DNA-binding transcription factor, MBF transcription factor complex subunit Cdc10): cdc10-V50 (amino_acid_mutation, Not assayed or wild type, transcript expression level) PMID:14648198; cdc10-129 (amino_acid_mutation, Not assayed or wild type, transcript expression level) PMID:14648198
- cdc25 (protein tyrosine phosphatase Cdc25): cdc25-dF1234 (partial_nucleotide_deletion, Not assayed or wild type, Western blot assay) PMID:17804800
- mei4 (DNA-binding forkhead transcription factor, meiotic Mei4): mei4delta (deletion, Western blot assay) PMID:17804800; mei4delta (deletion, transcript expression level) PMID:12759375
- rep1 (MBF transcription factor activator Rep1): rec16-125 (unknown, Not assayed or wild type, transcript expression level) PMID:9136000
- rep2 (transcriptional activator MBF subunit Rep2): rep2+ (wild_type, Overexpression, transcript expression level) PMID:14648198
- res2 (MBF transcription factor complex subunit Res2): res2delta (deletion, transcript expression level) PMID:14648198

Further genes annotated to more specific terms (6):
cuf1 cuf2 iss10 mei3 rsv2 sme2

Identifier: FYPO:0004630
Synonyms: decreased transcript level during meiotic cell cycle; reduced RNA level during meiotic cell cycle
Parent terms: is a decreased RNA level
Child terms with annotated genes: decreased RNA level during meiosis (7); decreased level of early meiotic gene mRNA during meiotic cell cycle (2); decreased level of middle meiotic gene mRNA during meiotic cell cycle (1); decreased level of late meiotic gene mRNA during meiotic cell cycle (1); decreased RNA level during cellular response to copper ion during meiotic cell cycle (1); decreased level of early meiotic gene mRNA during cellular response to copper ion starvation during meiotic cell cycle (1); decreased RNA level during cellular response to copper ion starvation during meiotic cell cycle (1)
